Organism: Saccharomyces cerevisiae S288C
Source: Gene Ontology annotations
Aspect: biological process
Evidence codes: IMP mutant phenotype; IPI physical interaction

Genes annotated directly (2):
- SCH9 (serine/threonine protein kinase SCH9): involved in, IMP PMID:17568771
- UBP3 (mRNA-binding ubiquitin-specific protease UBP3): involved in, IMP PMID:21743437; IPI with HOG1 PMID:21743437

GO term: regulation of response to osmotic stress
Any process that modulates the rate or extent of the response to osmotic stress.
Identifier: GO:0047484
Parent terms: is a regulation of response to stress
Regulates: regulates response to osmotic stress
